pervasive developmental disorder
Homo sapiens, Harmonizome dataset DISEASES Text-mining Gene-Disease Association Evidence Scores

A developmental disorder of mental health that refers to a group of five disorders characterized by impairments in socialization and communication, as well as restricted interests and repetitive behaviors. (Human Disease Ontology, DOID_0060040)

Set type: disease
Association: gene-disease associations from automated text-mining of biomedical literature
Measurement: association by text-mining

Genes (1105):
MECP2, CDKL5, NLGN3, SHANK3, NRXN1, FMR1, OXTR, CNTNAP2, RELN, NLGN4X, SLC6A4, GABRB3, SLC25A12, BDNF, UBE3A, CARS1, AUTS2, FOXG1, SHANK2, TSC2, NLGN1, CYFIP1, AVPR1A, OXT, IL1RAPL1,
GRM5, ATG4C, EN2, CADPS2, GABRG3, HOXA1, NRXN3, CHD8, DLX5, RBFOX1, FOXP2, SHANK1, CNTN4, NLGN2, MACROD2, CARS2, NBEA, SYNGAP1, TSC1, PTCHD1, GABRA5, IMMP2L, DOCK4, RAI1, CACNA1C,
MTOR, GABRG1, CHRNA7, CDH8, APPL1, PVALB, SNRPN, SLC6A8, GAD1, NRXN2, SLC9A6, HTR2A, DRD4, DLX6, ABCA7, DIPK2A, PTEN, ATP10A, TAS2R1, NPS, RAB11FIP5, NTNG1, CAPS2, DISC1, BCKDK,
CXXC1, WNT2, HOXB1, TBR1, NTNG2, DIPK2B, GABRB1, NLGN4Y, GABRA4, ANK3, CDH9, FCN3, SIN3A, MAOA, DLX1, NRCAM, PAFAH1B1, GABBR2, SCAMP5, ARX, PRPF40A, KCTD13, ADSL, UPF3B, CHRFAM7A,
SLC9A9, MBD6, PCDH9, YWHAE, NIPA2, TPH2, ZNF804A, NDE1, TMLHE, CEP41, SYN1, GPHN, SCN1A, STRN4, MDGA2, ASTN2, KIRREL3, SLC32A1, LRFN5, GABRA3, TAOK2, NSMCE3, AHI1, DLGAP2, COPG2,
F10, SEMA5A, GRIN2B, DLG3, LRRN3, KLHL15, CCDC77, NPY4R, PCDH19, UPB1, GRIK2, CD99L2, RBFA, RNF216P1, DBF4B, SUSD4, TPH1, ASMT, SNTG2, HTR1A, UNKL, DIPK1C, DIPK1B, CNPY1, FBXO33,
CCDC7, SLC38A10, TSSK3, TAS2R3, ST7-OT4, SFT2D1, NDN, PTER, CTTNBP2, AVPR1B, ATP13A4, FARP2, NGF, GAMT, PCDH10, JAKMIP1, KCND2, PHF8, HRAS, UPF3A, ZNF232, NXPH1, H3-7, SLC6A3, ZBBX,
GPRIN2, H3-3B, H3-3A, COMT, MARK1, CDH10, GABRA2, HTR7, FAM174B, FBXL14, TMEM130, ZNF507, PNPLA4, DRD2, NIPA1, ATRX, IRAK1, OPHN1, CSN1S1, SLC1A1, SPOPL, FAM168B, UBL7, BEND2, MAB21L1,
TSPOAP1, EHMT1, AFF2, DCLK2, GRM8, TUBGCP5, NPAS4, WIZ, LSG1, JARID2, HOMER1, MBP, HTR5A, MDFIC, FIGN, ST7, AMER3, POMC, IQSEC3, GLO1, ZNF764, OR4M2, FAM43A, DPP6, C4B,
DRD3, NTF3, MCPH1, TTLL11, GRIA1, AMY1C, AMY1A, AMY1B, FAM120C, GABRA1, PCDHB4, ZNF18, KLF16, GABRR2, LRFN4, IFT22, PPP1R10P1, GABRB2, LRRTM1, MCF2L, GAD2, NCKAP5L, KCTD3, DIPK1A, KDM5C,
EFR3A, CADM1, GRPR, GRM1, SLC25A24, CTNNA3, SLC9A7, RAPGEF4, LINC01551, ADNP, ENTREP2, TLE6, APBA2, CD38, VIP, TRIM32, UBE2S, ERC1, WDR45, FXR2, KCNMB4, LRRTM4, PPCDC, PRODH, MNX1,
SLC18A1, SLC35A3, ITGB3, SCN2A, COQ5, GPR37L1, TH, TBX1, RGPD4, SH3RF2, HTR2C, MAPK8IP2, VIPR2, VLDLR, PCDH11X, DDX60L, VAT1L, FOXP1, CNTN6, CDH15, SEZ6L2, ROBO2, RBM33, FXYD1, GTF2I,
TCF4, ATRNL1, CELF3, ARID1B, HERC2, NXF5, PCDHB1, NTS, FAM135B, TP53TG3, DGCR8, C15orf32, STXBP5, DRD5, IGSF9, MED13L, HAPSTR1, UBE2K, ABAT, PPP1R3F, CACNB2, CREB1, ATP2B2, AGAP1, NIPBL,
SATB2, LRRC4C, NRP2, ARNT2, DGCR6, RORA, NXPH2, SLC1A7, ST8SIA6, ZNF277, VCX2, SIM1, CTTNBP2NL, ZNF407, NECAB2, ASB1, L1CAM, TMEM185A, CHAT, TET3, TAC1, LRFN3, MRTFB, SLC17A7, DCX,
CRK, IGF1, SH2B1, STK39, GRIA2, DHCR7, CACNG2, MYO16, TWF2, STRN, GBP6, MTHFR, AQP11, AKT1, ARC, UNC80, JMJD7-PLA2G4B, KATNAL2, CHCHD3, PCDH17, HOXD1, HDAC9, LXN, PLEKHB2, RNF182,
UPP2, RPS6, SHROOM4, GABRA6, GPR155, PRKN, MED22, FXR1, TAF1C, NCS1, GPRASP2, PABPC5, CDH13, NDUFB11, PEG10, CASK, RAB2B, DBH, DAPP1, ADGRL3, ACHE, MTF1, LRFN1, PCDH12, VCX3A,
NF1, SUPT16H, ZNF778, CDH18, NAP1L6P, SLC39A12, CLSTN2, TSNAX, DNMT3B, GPR88, MEF2C, SETD5, FAM215A, PLCB1, AVP, WNK3, HDAC1, DIAPH3, BAIAP2, TET1, AR, DNAJC17, ZNF214, SLC25A14, DOC2A,
LAMB1, NOBOX, FBXO45, SCML2, LRFN2, LHX6, SRSF11, HTR2B, PLD5, HUWE1, KCTD10, TNIK, MDGA1, PLEKHG3, SYN3, TOMM20, MPP3, SLC25A11, TCF20, SCAF11, PLAUR, EMX1, PAX6, ARHGEF9, CEBPD,
RIMS3, HTR3C, DNMT1, ADH6, FBXO15, KLHL17, ASTN1, NTAN1, NETO1, SETDB1, GOLGA6B, GOLGA6A, GMDS, CNTNAP5, SULT2B1, BSN, SLITRK2, SEC23IP, GLRA2, NEXMIF, STS, UBE2A, STMN4, KMT2E, ZCCHC14,
GFAP, RHEB, MYCBP2, SHH, QTMAN, PTPRZ1, TRARG1, MAGED1, ANKRD11, ARMC3, ENDOD1, KCNT2, NRG1, TBL1X, EIF4E, CEP290, GRIP1, PRCP, CIBAR1, PDSS1, MET, PSD, DPYD, DDX60, MOBP,
GLRA3, MBD4, NBEAL1, UBE2I, B3GNT7, CBLN2, ZBTB20, LRRTM3, PDE1A, CNTNAP1, PI4KA, RPP25, CNTN5, EXOC6B, CADPS, SMG6, BFAR, SFI1, MGAM, HCFC1, PSMC2, CSNK1G2, SLITRK5, TLE1, DYNC2I1,
NAALADL2, GABRQ, OTX1, NFKBID, NTRK2, RNASE2, DIP2A, PNPO, GABRG2, B4GALNT3, ROBO3, PDXK, PTPN12, CALB1, HEPACAM, FZD9, CNTNAP4, CUL4B, DMAP1, CAMK2G, PDE4B, PTPRD, ZMYND11, GPX1, LRRN1,
LRRTM2, INPP1, RAC1, TNRC6B, ARHGAP15, FOS, RAB39B, DRG2, APP, ORC5, GPX5, OFCC1, HMOX2, GPX4, ZNF711, OMG, IQSEC2, DPP10, SEMA3D, YBX2, BCAS2, ATP5MC3, NTF4, UQCRC1, CRH,
FGF22, TANC1, PRPF3, BAIAP3, RNF40, SYN2, SLC6A12, DLG4, LAMC3, AQP12A, ELP1, SORCS2, PLXNA4, KIAA0319L, EFS, RBM8A, APOBEC3C, LIG3, HCCS, EFHC2, PRPF40B, GTF2IRD2, MYO1D, PRKD1, ADCYAP1,
ARL2BP, NRG3, MCTP2, FMN1, IMPA2, TSPAN7, SLC4A10, ASXL3, KIF17, CPSF3, WDR11, GNB1L, NPTX2, AP1S2, CLTCL1, RFX4, COBL, KLF7, GABRD, ZNF674, SLC6A11, AP1S1, CDH12, SORCS3, DLGAP1,
TBX6, GPR50, LMO4, KIF1C, SDK1, DYRK1A, PCDH20, PPFIA3, SRPX2, NPY1R, LSM14A, CPA5, GRID1, CSMD3, HNRNPUL1, ADARB2, HDAC2, LST1, PCDH11Y, C2CD4A, GP1BB, NPY, KIF1A, SARM1, NXN,
BCHE, GLRX3, GCHFR, SCN11A, TLE2, CACNA1H, ERBB4, TBC1D7, CSMD1, SCTR, CSDE1, NCOA5, ARSL, RICTOR, SLC1A3, SLC1A5, SRPK2, LRPAP1, PTPRG, PDZK1, KCNQ2, SLC6A13, CHRNA4, AMBRA1, PRRG4,
DOLK, ALDH5A1, KDM5A, PQBP1, GLCE, KCNH5, CNR1, TSPYL4, SOD2, SYP, SETDB2, ERBIN, SAE1, GJD2, CA4, DROSHA, SOX5, ANAPC1, PSMD14, DNAJC19, SYNE1, GRIK4, MGST3, MARCHF8, ARHGEF4,
RPH3A, PTPN11, KCNJ3, MYO9A, KCNH7, CYFIP2, RAC3, MAP4K3, ARAF, PEX7, SETD1A, CAPRIN1, FABP7, ATP1A2, AP4M1, MAG, MBD1, FARP1, NDEL1, OPRM1, LIN7C, GRIN2A, UBE3B, HMGN1, ARHGAP24,
NALCN, CTNNA1, PRRT2, GLRB, GABRR1, MKRN3, SPACA5B, PCDH7, ZNF182, PON1, USP9X, GRM3, CPEB1, CBLN1, GCH1, NCOA2, RPL10, CD79A, GABRP, GRIA3, TIMM23, SEMA3F, SMC3, IFI16, GSTA3,
VCX, GSTA2, RBAK, GINS2, GSTA4, DNAH8, FABP3, HNF1B, GNAO1, FEV, D2HGDH, SMARCA2, GSTA1, ACTB, IPO13, MMD2, DHH, HSPA6, PSD3, NALF2, PTPN5, RPS6KA6, CTCF, GSK3B, SCN8A,
MYT1L, CADM2, DNM1, NTRK3, HDAC4, HOXD12, MAP7, STX1A, GRIK3, NAPEPLD, SMARCA4, KCNT1, BRD1, GAN, TGIF1, PDLIM4, CHRNA2, UBN1, MAOB, PCLO, ZHX2, ZC3H13, EPHA3, NUDT9, ANK1,
GHRL, POU6F2, HTR6, MAPK3, PRICKLE2, PPP1R1B, LEP, CALM1, ACTG1, LNPEP, FAAH, GLUD2, MOCS1, MAST4, MTX2, EP300, DDX39A, LMBRD1, TRIM45, HPCAL1, GRM4, FRG2, KCNB1, FLAD1, STATH,
PTPN9, IPO8, SLC6A1, CC2D1A, FETUB, BMPER, LRCH4, PTMS, TNS1, ELP3, MTNR1B, AOAH, SLC1A2, CHURC1, AS3MT, NPTX1, NXF1, GNAL, EN1, VCX3B, TBC1D24, NDUFS1, PCDH1, ITPR3, TAF1L,
QPRT, HTR1D, REST, APOBEC3A, HLA-DRB4, ARHGEF10, TRAPPC9, CIB2, CELF4, STK17B, SLC17A6, TBL1XR1, PRPS1L1, LAMA1, UCHL5, HYDIN, TRIM33, GABARAPL1, CMIP, PPP3CC, ZNHIT2, ARID2, HERC1, BAZ1B, TKT,
SLC25A27, PEX16, PASK, HTN1, MFGE8, PENK, CLIC4, SPOCK1, CAT, ATP5F1A, PAK3, TYRO3, SNRPD2, TUBA1C, DPYSL2, EPHB3, CYP19A1, CALB2, ST8SIA2, TDO2, PART1, PPP1R10, SOX11, KCND3, SMOC1,
SELENOM, LRRC4, HOXD11, CDH11, DTNBP1, EYA2, OPRD1, STAU1, SCN3A, RP1L1, TUBA1B, ADRA2A, DGCR2, NXF2B, NXF2, GAP43, MAP4K2, EIF4G1, PANX2, NPAS3, RAB18, SNAPIN, DRD1, GLUL, ANOS1,
SLC16A2, PPP1R3A, PTPRN2, CALM3, MTNR1A, CALM2, MAGEA9B, MAGEA9, RAB4A, SND1, PPFIA1, KCNJ16, HNRNPF, PPEF1, SLC16A7, FGD1, SLC17A5, USP6, SHOX, MRPS7, DVL3, SPAG7, ENO3, CHRNE, SGCE,
SIX2, NPY5R, BAMBI, GADD45B, TCERG1, ARVCF, MTR, SNRNP70, PRKCI, PARL, ADA, SEPTIN5, C1QC, RBFOX3, CHRNA6, ZNF212, SLC30A4, CPLX1, LHX1, HLA-C, ARPP21, GABPB1, PDLIM1, DNER, ARHGEF19,
GZMM, VAMP1, PDE7B, ACTR2, GNA15, SLC18A2, NCAM1, PRLH, SETD2, FAN1, DDX11L8, DDX11, WAC, UNC13A, ENPEP, CHRNB3, ICA1, NEUROG2, PRICKLE1, MAPK13, RHOD, NDUFV2, MAN2C1, FGA, CAPRIN2,
ITIH3, SLITRK1, APOC2, AMELY, NTRK1, CYP17A1, CYP11B1, BMP6, AMELX, GP1BA, BPI, MPIG6B, NAV3, EPC2, FKBP5, NCOR1, SMARCA1, CROCC, GDI1, HOXA2, MBD2, HBA2, SLC18A3, OPLAH, CTRL,
GDI2, FRG2B, WFS1, BTD, SH3GL2, FOLR1, UNC5C, RBSN, RAPGEF3, HMGB1, MIR184, PRPS2, ADAM23, HIPK2, ARHGAP32, WRNIP1, UBA1, ATP6AP1, CDON, YBX1, SQLE, STMN2, PHOX2A, PC, CYP11B2,
TLK2, SOCS5, GNAS, MYEF2, MMP10, KANK1, GPR37, SPON2, ADAM28, GSTM1, ACSL4, NAV1, SIM2, KCNQ5, LAP3, PRPS1, GTF2IRD1, CYREN, SH3TC2, LRPPRC, PXDN, MAPRE2, MSI2, EPS8, CPA1,
SUB1, GNA11, FBXO44, PRKCB, MCF2, VAMP2, SHOX2, RBM10, DTNA, FGF17, OTX2, SRPK1, POU4F3, SEMA6A, SYT1, CFHR3, CUL5, COL8A1, NINJ2, GJC1, APBA1, RASGRF1, SETBP1, PLAGL1, H2AC20,
H2AC18, H2AC19, AKAP17A, NPHP1, SUCLG1
